acyl-CoA oxidase activity
Dictyostelium discoideum, Gene Ontology annotations

Catalysis of the reaction: a 2,3-saturated acyl-CoA + O2 = a (2E)-enoyl-CoA + H2O2.

Identifier: GO:0003997
Parent terms: is a oxidoreductase activity, acting on the CH-CH group of donors, oxygen as acceptor
Aspect: molecular function
Evidence codes: IBA biological aspect of ancestor; IEA electronic annotation; ISS sequence or structural similarity

Genes annotated directly (3):
- DDB_G0271340 (acyl-CoA oxidase): enables, IEA; ISS; IBA
- DDB_G0274585 (hypothetical protein): enables, ISS; IBA
- DDB_G0289993 (acyl-CoA oxidase): enables, IEA; ISS; IBA

Genes annotated directly: enables, IEA; IBA (7):
- DDB_G0276065 (acyl-CoA oxidase)
- DDB_G0288735 (hypothetical protein)
- DDB_G0276245 (acyl-CoA oxidase)
- acoA (acyl-CoA oxidase)
- DDB_G0286669 (acyl-CoA oxidase)
- DDB_G0277477 (acyl-CoA oxidase)
- DDB_G0270990 (hypothetical protein)
